Organism: Homo sapiens
Source: Human Phenotype Ontology gene annotations

Genes with this phenotype in their diseases (145):
- ABCB7 (ATP binding cassette subfamily B member 7): X-linked sideroblastic anemia with ataxia (OMIM:301310, 1/1)
- ABCC8 (ATP binding cassette subfamily C member 8): Autosomal dominant hyperinsulinism due to SUR1 deficiency (ORPHA:276575, frequent)
- ACAT1 (acetyl-CoA acetyltransferase 1): Beta-ketothiolase deficiency (ORPHA:134, occasional)
- ADA2 (adenosine deaminase 2): Diamond-Blackfan anemia (ORPHA:124, frequent)
- AGBL5 (AGBL carboxypeptidase 5): retinitis pigmentosa 75 (OMIM:617023)
- AIP (AHR interacting HSP90 co-chaperone): Prolactinoma (ORPHA:2965, frequent)
- ALAS2 (5'-aminolevulinate synthase 2): X-linked sideroblastic anemia (ORPHA:75563, very frequent)
- ALS2 (alsin Rho guanine nucleotide exchange factor ALS2): juvenile primary lateral sclerosis (OMIM:606353)
- AMN (amnion associated transmembrane protein): Imerslund-Gräsbeck syndrome (ORPHA:35858, frequent)
- ANK1 (ankyrin 1): Hereditary spherocytosis (ORPHA:822, frequent)
- ASXL1 (ASXL transcriptional regulator 1): Systemic mastocytosis with associated hematologic neoplasm (ORPHA:98849, frequent)
- ATP1A2 (ATPase Na+/K+ transporting subunit alpha 2): Alternating hemiplegia of childhood (ORPHA:2131, frequent)
- ATP1A3 (ATPase Na+/K+ transporting subunit alpha 3): Alternating hemiplegia of childhood (ORPHA:2131, frequent)
- CACNA1A (calcium voltage-gated channel subunit alpha1 A): Benign paroxysmal torticollis of infancy (ORPHA:71518, frequent); Alternating hemiplegia of childhood (ORPHA:2131, frequent)
- CACNA1H (calcium voltage-gated channel subunit alpha1 H): Childhood absence epilepsy (ORPHA:64280, frequent)
- CALR (calreticulin): Primary myelofibrosis (ORPHA:824, frequent); myelofibrosis (OMIM:254450, 2/2)
- CASK (calcium/calmodulin dependent serine protein kinase): anemia, nonspherocytic hemolytic, due to G6PD deficiency (OMIM:300908)
- CCND1 (cyclin D1): Multiple myeloma (ORPHA:29073, frequent); Von Hippel-Lindau disease (ORPHA:892, occasional)
- CDH23 (cadherin related 23): Prolactinoma (ORPHA:2965, frequent); TSH-secreting pituitary adenoma (ORPHA:91347, frequent)
- CDH3 (cadherin 3): congenital hypotrichosis with juvenile macular dystrophy (OMIM:601553, 1/1)
- CDIN1 (CDAN1 interacting nuclease 1): congenital dyserythropoietic anemia type type 1B (OMIM:615631)
- CLCN7 (Cl-/H+ antiporter 7): Autosomal recessive malignant osteopetrosis (ORPHA:667, very frequent)
- COL12A1 (collagen type XII alpha 1 chain): Myopathic Ehlers-Danlos syndrome (ORPHA:536516, occasional)
- CUBN (cubilin): Imerslund-Gräsbeck syndrome (ORPHA:35858, frequent)
- DEPDC5 (DEP domain containing 5, GATOR1 subcomplex subunit): Familial focal epilepsy with variable foci (ORPHA:98820, occasional)
- DHFR (dihydrofolate reductase): constitutional megaloblastic anemia with severe neurologic disease (OMIM:613839)
- DLST (dihydrolipoamide S-succinyltransferase): Hereditary pheochromocytoma-paraganglioma (ORPHA:29072, occasional)
- DNMT3A (DNA methyltransferase 3 alpha): Sporadic pheochromocytoma/secreting paraganglioma (ORPHA:276621, occasional)
- EPAS1 (endothelial PAS domain protein 1): Sporadic pheochromocytoma/secreting paraganglioma (ORPHA:276621, occasional)
- EPB41 (erythrocyte membrane protein band 4.1): elliptocytosis 1 (OMIM:611804)
- EPB42 (erythrocyte membrane protein band 4.2): Hereditary spherocytosis (ORPHA:822, frequent)
- FBP1 (fructose-bisphosphatase 1): Fructose-1,6-bisphosphatase deficiency (ORPHA:348, occasional)
- FH (fumarate hydratase): Hereditary pheochromocytoma-paraganglioma (ORPHA:29072, occasional); fumaric aciduria (OMIM:606812)
- G6PD (glucose-6-phosphate dehydrogenase): anemia, nonspherocytic hemolytic, due to G6PD deficiency (OMIM:300908)
- GABRA1 (gamma-aminobutyric acid type A receptor subunit alpha1): Childhood absence epilepsy (ORPHA:64280, frequent); Dravet syndrome (ORPHA:33069, occasional)
- GABRB3 (gamma-aminobutyric acid type A receptor subunit beta3): Childhood absence epilepsy (ORPHA:64280, frequent)
- GABRG2 (gamma-aminobutyric acid type A receptor subunit gamma2): Childhood absence epilepsy (ORPHA:64280, frequent); Dravet syndrome (ORPHA:33069, occasional)
- GATA1 (GATA binding protein 1): Diamond-Blackfan anemia (ORPHA:124, frequent)
- GATA2 (GATA binding protein 2): GATA2 deficiency spectrum (ORPHA:228423, frequent)
- HBA1 (hemoglobin subunit alpha 1): Hemoglobin Bart's fetalis syndrome (ORPHA:163596, very frequent)
- HBA2 (hemoglobin subunit alpha 2): Hemoglobin Bart's fetalis syndrome (ORPHA:163596, very frequent)
- HBB (hemoglobin subunit beta): Hemoglobin D disease (ORPHA:90039, very rare); Hereditary persistence of fetal hemoglobin-beta-thalassemia syndrome (ORPHA:46532, very frequent); Beta-thalassemia major (ORPHA:231214, very frequent); 2 more
- HBG1 (hemoglobin subunit gamma 1): Hereditary persistence of fetal hemoglobin-beta-thalassemia syndrome (ORPHA:46532, very frequent)
- HBG2 (hemoglobin subunit gamma 2): Hereditary persistence of fetal hemoglobin-beta-thalassemia syndrome (ORPHA:46532, very frequent)
- HEATR3 (HEAT repeat containing 3): Diamond-Blackfan anemia (ORPHA:124, frequent)
- HEXA (hexosaminidase subunit alpha): Tay-Sachs disease (OMIM:272800)
- HMGCL (3-hydroxy-3-methylglutaryl-CoA lyase): 3-hydroxy-3-methylglutaric aciduria (ORPHA:20, occasional); 3-hydroxy-3-methylglutaric aciduria (OMIM:246450, 10/34)
- HNF1A (HNF1 homeobox A): Hyperinsulinism due to HNF1A deficiency (ORPHA:324575, frequent)
- HNF4A (hepatocyte nuclear factor 4 alpha): Congenital hyperinsulinism due to HNF4A deficiency (ORPHA:263455, very frequent)
- IKBKG (inhibitor of nuclear factor kappa B kinase regulatory subunit gamma): incontinentia pigmenti (OMIM:308300)
- JAK2 (Janus kinase 2): Primary myelofibrosis (ORPHA:824, frequent); myelofibrosis (OMIM:254450, 2/2)
- JRK (Jrk helix-turn-helix protein): Childhood absence epilepsy (ORPHA:64280, frequent)
- KCNJ11 (potassium inwardly rectifying channel subfamily J member 11): Autosomal dominant hyperinsulinism due to Kir6.2 deficiency (ORPHA:276580, frequent)
- KCNQ2 (potassium voltage-gated channel subfamily Q member 2): KCNQ2-related developmental and epileptic encephalopathy (ORPHA:439218, frequent)
- KIF1B (kinesin family member 1B): Hereditary pheochromocytoma-paraganglioma (ORPHA:29072, occasional)
- KIF23 (kinesin family member 23): Congenital dyserythropoietic anemia type III (ORPHA:98870, occasional)
- KIT (KIT proto-oncogene, receptor tyrosine kinase): Systemic mastocytosis with associated hematologic neoplasm (ORPHA:98849, frequent)
- KLF1 (KLF transcription factor 1): Hereditary persistence of fetal hemoglobin-beta-thalassemia syndrome (ORPHA:46532, very frequent)
- LRAT (lecithin retinol acyltransferase): Leber congenital amaurosis 14 (OMIM:613341)
- MAX (MYC associated transcriptional regulator X): Hereditary pheochromocytoma-paraganglioma (ORPHA:29072, occasional)
- MDH2 (malate dehydrogenase 2): Hereditary pheochromocytoma-paraganglioma (ORPHA:29072, occasional)
- MEN1 (menin 1): Prolactinoma (ORPHA:2965, frequent)
- MMACHC (metabolism of cobalamin associated C): methylmalonic aciduria and homocystinuria type cblC (OMIM:277400, 1/3)
- MMADHC (metabolism of cobalamin associated D): Methylmalonic acidemia with homocystinuria, type cblD (ORPHA:79283, very frequent)
- MPL (MPL proto-oncogene, thrombopoietin receptor): Primary myelofibrosis (ORPHA:824, frequent); myelofibrosis (OMIM:254450, 2/2)
- MSTO1 (misato mitochondrial distribution and morphology regulator 1): mitochondrial myopathy-cerebellar ataxia-pigmentary retinopathy syndrome (OMIM:617675)
- MT-CYB (mitochondrially encoded cytochrome b): Histiocytoid cardiomyopathy (ORPHA:137675, occasional)
- MT-TL2 (mitochondrially encoded tRNA leucine 2 (CUN)): Alternating hemiplegia of childhood (ORPHA:2131, frequent)
- MYD88 (MYD88 innate immune signal transduction adaptor): Waldenström macroglobulinemia (ORPHA:33226, frequent)
- NF1 (neurofibromin 1): Hereditary pheochromocytoma-paraganglioma (ORPHA:29072, occasional)
- NPRL2 (NPR2 like, GATOR1 complex subunit): Familial focal epilepsy with variable foci (ORPHA:98820, occasional)
- NPRL3 (NPR3 like, GATOR1 complex subunit): Familial focal epilepsy with variable foci (ORPHA:98820, occasional)
- OPA1 (OPA1 mitochondrial dynamin like GTPase): autosomal dominant optic atrophy, classic form (OMIM:165500)
- OSTM1 (osteoclastogenesis associated transmembrane protein 1): Autosomal recessive malignant osteopetrosis (ORPHA:667, very frequent)
- PCDH19 (protocadherin 19): Dravet syndrome (ORPHA:33069, occasional)
- PIEZO1 (piezo type mechanosensitive ion channel component 1 (Er blood group)): dehydrated hereditary stomatocytosis with or without pseudohyperkalemia and/or perinatal edema (OMIM:194380, occasional)
- PIGA (phosphatidylinositol glycan anchor biosynthesis class A): multiple congenital anomalies-hypotonia-seizures syndrome 2 (OMIM:300868, 1/1)
- PKLR (pyruvate kinase L/R): pyruvate kinase deficiency of red cells (OMIM:266200, 1/1)
- POMGNT1 (protein O-linked mannose N-acetylglucosaminyltransferase 1 (beta 1,2-)): muscular dystrophy-dystroglycanopathy (congenital with brain and eye anomalies), type A3 (OMIM:253280)
- PRDX1 (peroxiredoxin 1): methylmalonic aciduria and homocystinuria type cblC (OMIM:277400, 1/3)
- PTS (6-pyruvoyltetrahydropterin synthase): 6-pyruvoyl-tetrahydropterin synthase deficiency (ORPHA:13, occasional)
- PUS1 (pseudouridine synthase 1): myopathy, lactic acidosis, and sideroblastic anemia 1 (OMIM:600462)
- RACGAP1 (Rac GTPase activating protein 1): Congenital dyserythropoietic anemia type III (ORPHA:98870, occasional)
- RAG1 (recombination activating 1): T-B-NK+  severe combined immunodeficiency due to complete RAG1/2 deficiency (ORPHA:331206, occasional)
- RAG2 (recombination activating 2): T-B-NK+  severe combined immunodeficiency due to complete RAG1/2 deficiency (ORPHA:331206, occasional)
- RAX2 (retina and anterior neural fold homeobox 2): cone-rod dystrophy 11 (OMIM:610381)
- RET (ret proto-oncogene): Sporadic pheochromocytoma/secreting paraganglioma (ORPHA:276621, occasional); Hereditary pheochromocytoma-paraganglioma (ORPHA:29072, occasional)
- RHOBTB2 (Rho related BTB domain containing 2): Alternating hemiplegia of childhood (ORPHA:2131, frequent)
- RPL11 (ribosomal protein L11): Diamond-Blackfan anemia (ORPHA:124, frequent)
- RPL15 (ribosomal protein L15): Diamond-Blackfan anemia (ORPHA:124, frequent)
- RPL18 (ribosomal protein L18): Diamond-Blackfan anemia (ORPHA:124, frequent)
- RPL26 (ribosomal protein L26): Diamond-Blackfan anemia (ORPHA:124, frequent)
- RPL27 (ribosomal protein L27): Diamond-Blackfan anemia (ORPHA:124, frequent)
- RPL31 (ribosomal protein L31): Diamond-Blackfan anemia (ORPHA:124, frequent)
- RPL35 (ribosomal protein L35): Diamond-Blackfan anemia (ORPHA:124, frequent)
- RPL35A (ribosomal protein L35a): Diamond-Blackfan anemia (ORPHA:124, frequent)
- RPL5 (ribosomal protein L5): Diamond-Blackfan anemia (ORPHA:124, frequent)
- RPL8 (ribosomal protein L8): Diamond-Blackfan anemia (ORPHA:124, frequent)
- RPL9 (ribosomal protein L9): Diamond-Blackfan anemia (ORPHA:124, frequent)
- RPS10 (ribosomal protein S10): Diamond-Blackfan anemia (ORPHA:124, frequent)
- RPS15A (ribosomal protein S15a): Diamond-Blackfan anemia (ORPHA:124, frequent)
- RPS17 (ribosomal protein S17): Diamond-Blackfan anemia (ORPHA:124, frequent)
- RPS19 (ribosomal protein S19): Diamond-Blackfan anemia 1 (OMIM:105650); Diamond-Blackfan anemia (ORPHA:124, frequent)
- RPS20 (ribosomal protein S20): Diamond-Blackfan anemia (ORPHA:124, frequent)
- RPS24 (ribosomal protein S24): Diamond-Blackfan anemia (ORPHA:124, frequent)
- RPS26 (ribosomal protein S26): Diamond-Blackfan anemia (ORPHA:124, frequent)
- RPS27 (ribosomal protein S27): Diamond-Blackfan anemia (ORPHA:124, frequent)
- RPS28 (ribosomal protein S28): Diamond-Blackfan anemia (ORPHA:124, frequent)
- RPS29 (ribosomal protein S29): Diamond-Blackfan anemia (ORPHA:124, frequent)
- RPS7 (ribosomal protein S7): Diamond-Blackfan anemia (ORPHA:124, frequent)
- SCN1A (sodium voltage-gated channel alpha subunit 1): Dravet syndrome (ORPHA:33069, occasional)
- SCN1B (sodium voltage-gated channel beta subunit 1): Dravet syndrome (ORPHA:33069, occasional)
- SCN2A (sodium voltage-gated channel alpha subunit 2): Alternating hemiplegia of childhood (ORPHA:2131, frequent); Dravet syndrome (ORPHA:33069, occasional)
- SCN3A (sodium voltage-gated channel alpha subunit 3): Familial focal epilepsy with variable foci (ORPHA:98820, occasional)
- SCN9A (sodium voltage-gated channel alpha subunit 9): Dravet syndrome (ORPHA:33069, occasional)
- SDHA (succinate dehydrogenase complex flavoprotein subunit A): Hereditary pheochromocytoma-paraganglioma (ORPHA:29072, occasional)
- SDHAF2 (succinate dehydrogenase complex assembly factor 2): Hereditary pheochromocytoma-paraganglioma (ORPHA:29072, occasional)
- SDHB (succinate dehydrogenase complex iron sulfur subunit B): Sporadic pheochromocytoma/secreting paraganglioma (ORPHA:276621, occasional); Hereditary pheochromocytoma-paraganglioma (ORPHA:29072, occasional)
- SDHC (succinate dehydrogenase complex subunit C): Hereditary pheochromocytoma-paraganglioma (ORPHA:29072, occasional)
- SDHD (succinate dehydrogenase complex subunit D): Sporadic pheochromocytoma/secreting paraganglioma (ORPHA:276621, occasional); Hereditary pheochromocytoma-paraganglioma (ORPHA:29072, occasional)
- SF3B1 (splicing factor 3b subunit 1): Acquired idiopathic sideroblastic anemia (ORPHA:75564, frequent)
- SH2B3 (SH2B adaptor protein 3): myelofibrosis (OMIM:254450, 2/2)
- SLC19A2 (solute carrier family 19 member 2): Thiamine-responsive megaloblastic anemia syndrome (ORPHA:49827, very frequent)
- SLC1A3 (solute carrier family 1 member 3): Alternating hemiplegia of childhood (ORPHA:2131, frequent)
- SLC25A11 (solute carrier family 25 member 11): Hereditary pheochromocytoma-paraganglioma (ORPHA:29072, occasional)
- SLC2A1 (solute carrier family 2 member 1): Alternating hemiplegia of childhood (ORPHA:2131, frequent)
- SLC46A1 (solute carrier family 46 member 1): Hereditary folate malabsorption (ORPHA:90045, very frequent)
- SLC4A1 (solute carrier family 4 member 1 (Diego blood group)): Hereditary spherocytosis (ORPHA:822, frequent); renal tubular acidosis, distal, 4, with hemolytic anemia (OMIM:611590)
- SNX10 (sorting nexin 10): Autosomal recessive malignant osteopetrosis (ORPHA:667, very frequent)
- SPTA1 (spectrin alpha, erythrocytic 1): Hereditary spherocytosis (ORPHA:822, frequent)
- SPTB (spectrin beta, erythrocytic): Hereditary spherocytosis (ORPHA:822, frequent)
- SRSF2 (serine and arginine rich splicing factor 2): Systemic mastocytosis with associated hematologic neoplasm (ORPHA:98849, frequent)
- STEAP3 (STEAP3 metalloreductase): severe congenital hypochromic anemia with ringed sideroblasts (OMIM:615234); Severe congenital hypochromic anemia with ringed sideroblasts (ORPHA:300298, frequent)
- TCIRG1 (T cell immune regulator 1, ATPase H+ transporting V0 subunit a3): Autosomal recessive malignant osteopetrosis (ORPHA:667, very frequent)
- TET2 (tet methylcytosine dioxygenase 2): Systemic mastocytosis with associated hematologic neoplasm (ORPHA:98849, frequent); Primary myelofibrosis (ORPHA:824, frequent); Acquired idiopathic sideroblastic anemia (ORPHA:75564, frequent)
- TMEM126A (transmembrane protein 126A): autosomal recessive optic atrophy, OPA7 type (OMIM:612989)
- TMEM127 (transmembrane protein 127): Hereditary pheochromocytoma-paraganglioma (ORPHA:29072, occasional)
- TNFSF11 (TNF superfamily member 11): Autosomal recessive malignant osteopetrosis (ORPHA:667, very frequent)
- TSR2 (TSR2 ribosome maturation factor): Diamond-Blackfan anemia (ORPHA:124, frequent)
- TTC8 (tetratricopeptide repeat domain 8): retinitis pigmentosa 51 (OMIM:613464)
- UCP2 (uncoupling protein 2): Hyperinsulinism due to UCP2 deficiency (ORPHA:276556, frequent)
- VHL (von Hippel-Lindau tumor suppressor): Sporadic pheochromocytoma/secreting paraganglioma (ORPHA:276621, occasional); Hereditary pheochromocytoma-paraganglioma (ORPHA:29072, occasional); Von Hippel-Lindau disease (ORPHA:892, occasional)
- WDR19 (WD repeat domain 19): Senior-Loken syndrome 8 (OMIM:616307)
- YARS2 (tyrosyl-tRNA synthetase 2): myopathy, lactic acidosis, and sideroblastic anemia 2 (OMIM:613561, 1/3)
- ZNF699 (zinc finger protein 699): DEGCAGS syndrome (OMIM:619488, 1/13)

Genes in whose patients this phenotype was looked for and not seen (1):
- TM2D3 (TM2 domain containing 3): neurocardiorenal malformation syndrome (OMIM:621379, 0/1)

Further genes annotated to more specific terms (14):
ALK, BMPR1A, ENG, FANCA, FANCC, FANCD2, FANCE, HACE1, LIN28B, LMO1, MYCN, PHOX2B, SMAD4, TMPRSS6

Phenotype: Pallor
Abnormally pale skin.
Identifier: HP:0000980
Parent terms: is a Abnormal skin morphology
Child terms with annotated genes: Anemic pallor (16)
